superoxide dismutase activity
Danio rerio, Gene Ontology annotations

Catalysis of the reaction: 2 superoxide + 2 H+ = O2 + H2O2.

Identifier: GO:0004784
Synonyms: superoxide:superoxide oxidoreductase activity
Parent terms: is a antioxidant activity; is a oxidoreductase activity, acting on superoxide radicals as acceptor
Aspect: molecular function
Evidence codes: IBA biological aspect of ancestor; IDA direct assay; IEA electronic annotation; ISS sequence or structural similarity

Genes annotated directly (4):
- cygb1 (cytoglobin 1): enables, IEA; ISS
- cygb2 (cytoglobin 2): enables, IEA; ISS
- sod1 (superoxide dismutase 1, soluble): enables, IDA; IDA PMID:12876653; IDA PMID:17549562; IEA; 2 more
- sod3b (superoxide dismutase 3, extracellular b): enables, IDA PMID:33476796; IEA
